DNDI1417147
Homo sapiens, DGIdb

Targets (4):
- AGTR1 (angiotensin II receptor type 1): DTC
- BAZ2B (bromodomain adjacent to zinc finger domain 2B): DTC
- KDM4A (lysine demethylase 4A): DTC
- SMAD3 (SMAD family member 3): DTC
